ARID3A
Homo sapiens, miEAA, TransmiR Transcription factors precursor

microRNAs (62):
hsa-mir-4999, hsa-mir-4696, hsa-mir-3160-1, hsa-mir-570, hsa-mir-21, hsa-mir-4434, hsa-mir-6730, hsa-mir-3682, hsa-mir-4517, hsa-mir-1909, hsa-mir-663a, hsa-mir-638, hsa-mir-3145, hsa-mir-636, hsa-mir-6804, hsa-mir-3675, hsa-mir-6081, hsa-mir-6791, hsa-mir-12136, hsa-mir-6803, hsa-mir-6810, hsa-mir-4485, hsa-mir-6867, hsa-mir-7-3, hsa-mir-30b,
hsa-mir-6895, hsa-mir-3128, hsa-mir-6793, hsa-mir-215, hsa-mir-3120, hsa-mir-1256, hsa-mir-548h-2, hsa-mir-6894, hsa-mir-6766, hsa-mir-3909, hsa-mir-194-1, hsa-mir-3162, hsa-mir-3614, hsa-mir-7704, hsa-mir-5591, hsa-mir-10396a, hsa-mir-3150b, hsa-mir-6721, hsa-mir-3161, hsa-mir-3611, hsa-mir-589, hsa-mir-6745, hsa-mir-148a, hsa-mir-6784, hsa-mir-5187,
hsa-mir-4678, hsa-mir-3940, hsa-mir-3648-2, hsa-mir-4748, hsa-mir-10399, hsa-mir-4756, hsa-mir-3680-2, hsa-mir-6802, hsa-mir-6516, hsa-mir-6833, hsa-mir-6775, hsa-mir-4530
